Organism: Homo sapiens
Source: Enrichr library Reactome 2022
Set type: genes taking part in a curated pathway
Resource: https://reactome.org/download-data

Genes (88):
- MRPL41 (mitochondrial ribosomal protein L41)
- MRPL24 (mitochondrial ribosomal protein L24)
- MRPS6 (mitochondrial ribosomal protein S6)
- MTIF3 (mitochondrial translational initiation factor 3)
- MRPS15 (mitochondrial ribosomal protein S15)
- GADD45GIP1 (GADD45G interacting protein 1)
- MRPL9 (mitochondrial ribosomal protein L9)
- MRRF (mitochondrial ribosome recycling factor)
- PTCD3 (pentatricopeptide repeat domain 3)
- MRPS35 (mitochondrial ribosomal protein S35)
- MRPS14 (mitochondrial ribosomal protein S14)
- MRPS23 (mitochondrial ribosomal protein S23)
- OXA1L (OXA1L mitochondrial inner membrane insertase)
- MRPL37 (mitochondrial ribosomal protein L37)
- KGD4 (alpha-ketoglutarate dehydrogenase subunit 4)
- MRPS34 (mitochondrial ribosomal protein S34)
- TSFM (Ts translation elongation factor, mitochondrial)
- MRPS30 (mitochondrial ribosomal protein S30)
- MRPL38 (mitochondrial ribosomal protein L38)
- MRPL36 (mitochondrial ribosomal protein L36)
- MRPL3 (mitochondrial ribosomal protein L3)
- MRPL4 (mitochondrial ribosomal protein L4)
- MRPL50 (mitochondrial ribosomal protein L50)
- MRPL35 (mitochondrial ribosomal protein L35)
- GFM1 (G elongation factor mitochondrial 1)
- MRPS18A (mitochondrial ribosomal protein S18A)
- MRPL19 (mitochondrial ribosomal protein L19)
- MRPL53 (mitochondrial ribosomal protein L53)
- MRPL47 (mitochondrial ribosomal protein L47)
- MRPL48 (mitochondrial ribosomal protein L48)
- MRPS26 (mitochondrial ribosomal protein S26)
- MRPL46 (mitochondrial ribosomal protein L46)
- MRPS24 (mitochondrial ribosomal protein S24)
- MRPL21 (mitochondrial ribosomal protein L21)
- MRPL34 (mitochondrial ribosomal protein L34)
- MRPL17 (mitochondrial ribosomal protein L17)
- MRPS17 (mitochondrial ribosomal protein S17)
- MRPL43 (mitochondrial ribosomal protein L43)
- MRPL57 (mitochondrial ribosomal protein L57)
- MRPL13 (mitochondrial ribosomal protein L13)
- MTFMT (mitochondrial methionyl-tRNA formyltransferase)
- MRPS11 (mitochondrial ribosomal protein S11)
- DLGAP3 (DLG associated protein 3)
- MRPL18 (mitochondrial ribosomal protein L18)
- ERAL1 (Era like 12S mitochondrial rRNA chaperone 1)
- MRPL10 (mitochondrial ribosomal protein L10)
- MRPL49 (mitochondrial ribosomal protein L49)
- AURKAIP1 (aurora kinase A interacting protein 1)
- TUFM (Tu translation elongation factor, mitochondrial)
- MRPL44 (mitochondrial ribosomal protein L44)
- MRPL33 (mitochondrial ribosomal protein L33)
- MRPS18B (mitochondrial ribosomal protein S18B)
- MRPL55 (mitochondrial ribosomal protein L55)
- MRPL14 (mitochondrial ribosomal protein L14)
- MTIF2 (mitochondrial translational initiation factor 2)
- MRPS7 (mitochondrial ribosomal protein S7)
- MRPS16 (mitochondrial ribosomal protein S16)
- MRPS21 (mitochondrial ribosomal protein S21)
- MRPL51 (mitochondrial ribosomal protein L51)
- MRPL30 (mitochondrial ribosomal protein L30)
- MRPS9 (mitochondrial ribosomal protein S9)
- MRPL11 (mitochondrial ribosomal protein L11)
- MRPL58 (mitochondrial ribosomal protein L58)
- MRPL42 (mitochondrial ribosomal protein L42)
- MRPL45 (mitochondrial ribosomal protein L45)
- CHCHD1 (coiled-coil-helix-coiled-coil-helix domain containing 1)
- MRPL40 (mitochondrial ribosomal protein L40)
- MRPL1 (mitochondrial ribosomal protein L1)
- MTRF1L (mitochondrial translation release factor 1 like)
- MRPS2 (mitochondrial ribosomal protein S2)
- MRPS22 (mitochondrial ribosomal protein S22)
- MRPL32 (mitochondrial ribosomal protein L32)
- GFM2 (GTP dependent ribosome recycling factor mitochondrial GFM2)
- MRPL39 (mitochondrial ribosomal protein L39)
- MRPL12 (mitochondrial ribosomal protein L12)
- MRPL15 (mitochondrial ribosomal protein L15)
- MRPS18C (mitochondrial ribosomal protein S18C)
- MRPS31 (mitochondrial ribosomal protein S31)
- MRPL54 (mitochondrial ribosomal protein L54)
- MRPS33 (mitochondrial ribosomal protein S33)
- MRPL20 (mitochondrial ribosomal protein L20)
- MRPS27 (mitochondrial ribosomal protein S27)
- MRPS5 (mitochondrial ribosomal protein S5)
- MRPS10 (mitochondrial ribosomal protein S10)
- MRPL23 (mitochondrial ribosomal protein L23)
- MRPL16 (mitochondrial ribosomal protein L16)
- MRPS25 (mitochondrial ribosomal protein S25)
- MRPL52 (mitochondrial ribosomal protein L52)

Gene set: Mitochondrial Translation R-HSA-5368287
